Gene list: myoc
Species: Homo sapiens
Database: Harmonizome dataset GeneRIF Biological Term Annotations
Description: myocilin, trabecular meshwork inducible glucocorticoid response. MYOC encodes the protein myocilin, which is believed to have a role in cytoskeletal function. MYOC is expressed in many occular tissues, including the trabecular meshwork, and was revealed to be the trabecular meshwork glucocorticoid-inducible response protein (TIGR). The trabecular meshwork is a specialized eye tissue essential in regulating intraocular pressure, and mutations in MYOC have been identified as the cause of hereditary juvenile-onset open-angle glaucoma. [provided by RefSeq, Jul 2008] (NCBI Entrez Gene Database, 4653)
Set type: biological term
Association: gene-biological term associations from literature-supported statements describing functions of genes
Measurement: association by literature curation

Genes (11):
- CYP1B1 (cytochrome P450 family 1 subfamily B member 1)
- FOXC1 (forkhead box C1)
- GLC1C (glaucoma 1, open angle, C)
- LTBP2 (latent transforming growth factor beta binding protein 2)
- LUM (lumican)
- MYOC (myocilin)
- MYOCD (myocardin)
- OPTN (optineurin)
- PAX6 (paired box 6)
- PEX5 (peroxisomal biogenesis factor 5)
- WDR36 (WD repeat domain 36)
